Set: hsa-miR-331-5p
Species: Homo sapiens
Database: Enrichr library TargetScan microRNA 2017
Set type: predicted targets of a microRNA
Resource: http://www.targetscan.org/

Genes (1775):
A1CF, AADACL3, AAGAB, AAK1, AASS, ABAT, ABCA1, ABCB10, ABCB5, ABCC9, ABCE1, ABHD2, ABHD5, ABI1, ABITRAM, ABL2, ABLIM1, ACBD7, ACVR1C, ACVR2A, ACVR2B, ADAM11, ADAM22, ADAM9, ADAMTS5,
ADCY2, ADCY7, ADGRG6, ADGRL4, ADH5, AEBP2, AFF1, AFF2, AFF4, AFG2A, AGFG1, AGFG2, AGL, AGPAT5, AGPS, AGTR2, AHI1, AHRR, AIMP1, AJAP1, AKAP12, AKAP17A, AKAP5, AKAP6, AKAP8,
ALAD, ALCAM, ALOX5AP, ALPG, AMOTL1, ANAPC16, ANGPT2, ANGPTL2, ANKEF1, ANKFY1, ANKRD1, ANKRD12, ANKRD22, ANKRD28, ANKRD29, ANO3, ANTXR2, AP3M2, AP4E1, APAF1, APOBEC3F, APOBEC4, APOL6, APOO, APOOL,
APTX, AQP11, AQP4, AQP5, AQR, ARCN1, AREL1, ARF3, ARFGAP2, ARFIP1, ARHGAP11A, ARHGAP18, ARHGAP19, ARHGAP29, ARHGAP44, ARHGAP5, ARHGEF26, ARHGEF28, ARHGEF37, ARK2N, ARL13B, ARL4A, ARL4C, ARL5B, ARMCX1,
ARNT, ARPP19, ARRB2, ARRDC3, ARRDC4, ARSB, ARTN, ARVCF, ASAP2, ASAP3, ASB11, ASB4, ASB6, ASCC3, ASGR1, ASIC1, ATAD3A, ATG7, ATM, ATP10D, ATP11C, ATP13A3, ATP1B4, ATP8B2, ATRNL1,
ATXN1, ATXN3, ATXN7L1, AUH, AVIL, B3GALNT2, B3GNT2, B4GALT6, BAG1, BAG5, BAMBI, BBX, BCAN, BCAP29, BCAT1, BCCIP, BCL11A, BCL2, BCL2L14, BCL7A, BCLAF3, BCR, BDH2, BEND3, BEND4,
BHLHE41, BIRC2, BLTP3A, BMF, BMPR2, BPNT1, BRMS1L, BRWD1, BRWD3, BSDC1, BTBD3, BTG1, BTN1A1, BZW2, C11orf98, C1GALT1, C1QTNF7, C1RL, C2orf68, C2orf72, C5orf24, C5orf63, C6orf120, C7orf57, C9,
C9orf40, C9orf72, CA10, CAB39, CACNB2, CACNB4, CADM2, CADPS2, CAMK4, CAMTA1, CAPN5, CAPN7, CAST, CBFA2T2, CBFA2T3, CBL, CBLN4, CBR4, CCDC102B, CCDC125, CCDC137, CCDC141, CCDC170, CCDC174, CCDC186,
CCDC191, CCDC3, CCDC6, CCDC71L, CCDC73, CCDC89, CCDC91, CCDC9B, CCL19, CCL21, CCN1, CCND2, CCNF, CCNG2, CCNT2, CCNY, CCPG1, CCSAP, CCSER1, CCSER2, CD1C, CD1D, CD226, CD274, CD2AP,
CD302, CD44, CD84, CDC27, CDC42BPA, CDC7, CDH23, CDH5, CDH8, CDK14, CDK19, CDK5RAP1, CDK6, CDON, CDRT15P3, CDS1, CDV3, CELF1, CELF2, CELF3, CELF4, CELSR1, CENPN, CENPQ, CEP135,
CEP350, CEP44, CEP63, CFAP20DC, CFAP298, CFAP300, CFAP69, CFHR3, CFHR4, CFLAR, CGNL1, CHD7, CHEK1, CHIA, CHM, CHMP4C, CHPT1, CHRDL1, CHST2, CHSY3, CHURC1, CIAO2A, CIMAP3, CISD2, CKAP2,
CLDN19, CLEC2D, CLEC5A, CLHC1, CLIC4, CLIC5, CLLU1, CLMP, CLN8, CLOCK, CLTC, CMPK2, CMTM6, CNGB3, CNKSR3, CNOT4, CNTN2, CNTN3, COA4, COG2, COG6, COL11A1, COL17A1, COL19A1, COL6A6,
COL8A2, COL9A1, COX15, CPEB3, CPEB4, CPED1, CPM, CPN2, CPPED1, CPSF3, CPXCR1, CRBN, CREB5, CREBZF, CREG1, CREM, CRKL, CRTAM, CSE1L, CSGALNACT1, CSGALNACT2, CSNK1G3, CSRNP3, CTBS, CTDSP2,
CTDSPL2, CTPS1, CTR9, CTSC, CTSV, CTTNBP2, CTXN2, CUL5, CXADR, CXCL11, CXCR2, CYBRD1, CYP20A1, CYP2B6, CYP2C18, CYP2U1, CYP4B1, CYP4F3, CYP7B1, CYTH1, CYYR1, DAB2, DAG1, DAZ1, DAZ2,
DAZ3, DAZ4, DBF4B, DBT, DCAF10, DCAF17, DCAF8, DCBLD2, DCC, DCP1A, DCP2, DCT, DCUN1D4, DCUN1D5, DCX, DDAH1, DDHD1, DDTL, DDX18, DDX21, DDX46, DENND4B, DENND6A, DEPDC1, DHCR24,
DHCR7, DHX16, DHX35, DIO2, DIP2A, DIPK1A, DIPK2A, DKK1, DLGAP1, DLGAP2, DMAC1, DMC1, DNAH2, DNAI4, DNAJB12, DNAJB6, DNAJC15, DNAJC24, DNAJC27, DNALI1, DNM1L, DNM3, DOCK3, DOCK5, DPP4,
DPP6, DPY19L4, DPY30, DSC2, DSEL, DTHD1, DTL, DTWD1, DUOX1, DUS4L, DUSP1, DUSP3, DVL3, DYNLT3, DYRK3, E2F6, EBF1, ECM2, ECT2, EDDM3A, EDDM3B, EDEM1, EEA1, EFCAB14, EFCAB5,
EFCAB7, EFR3A, EFS, EGFR, EHBP1, EIF2AK1, EIF3J, ELAVL1, ELF1, ELK4, ELOVL4, ELOVL5, ELOVL7, ELP5, EML4, ENAM, ENKUR, ENOPH1, ENOX2, ENTPD1, ENTPD7, ENY2, EPB41L5, EPG5, EPHA4,
EPM2AIP1, EPS8, ERAP1, ERBB3, ERBB4, ERCC6, ERLIN2, ERP27, ERP44, ERRFI1, ESRRG, ETNK1, EXO5, EXOC4, EXOC5, EXOG, EXOSC3, EXPH5, EYA4, F8A1, FAM120C, FAM124B, FAM135A, FAM135B, FAM13B,
FAM13C, FAM174B, FAM177A1, FAM204A, FAM219A, FAM241A, FAM47A, FAM47C, FANCD2OS, FANK1, FBXL12, FBXO30, FBXO36, FBXO41, FCGR2A, FCGR2C, FCHO2, FCHSD2, FDX1, FFAR4, FGF11, FGF12, FGF14, FGF7, FGFR2,
FHAD1, FHIP1A, FHIT, FHL5, FIBIN, FIGN, FKBP1A, FKBP5, FKTN, FLI1, FMN1, FMNL3, FMO2, FNDC3B, FNDC7, FNIP1, FOXG1, FOXK1, FOXN4, FOXO3, FPGT, FPGT-TNNI3K, FREM1, FREM3, FSCB,
FSD1L, FUBP3, FUT4, FUT6, FUT9, FXN, FXR1, FXYD3, FYB1, FZD5, G2E3, GAB3, GABRA4, GABRA5, GABRB2, GABRG1, GADD45A, GAGE1, GALNT15, GALNT16, GALNT7, GASK1B, GATA6, GATAD2B, GATC,
GCNT4, GCOM1, GDAP1, GDAP2, GDNF, GEMIN8, GEN1, GFPT1, GFRA1, GID4, GIPC2, GJA1, GJA3, GK, GLIPR1L1, GLUL, GMNC, GNA13, GNG12, GNG4, GNL3, GNL3L, GNPDA2, GNPNAT1, GNPTAB,
GOLGA2, GOLGA5, GOLGA6C, GOLGA6D, GOLGA6L9, GOLGA8A, GOLGA8B, GOLM2, GORAB, GPC6, GPR155, GPR180, GPR82, GPRASP1, GPRIN3, GRAMD1C, GREM1, GRIA4, GRIP2, GRK3, GRM1, GRPEL2, GRSF1, GSC, GSE1,
GSG1L, GSKIP, GSPT1, GSTA1, GSTA2, GSTA5, GSTCD, GTF3C3, GTPBP10, GTPBP8, GTSF1, GUCY1A1, GUCY1B1, GUCY2C, GULP1, GXYLT1, GYPA, H2BC12, H2BC18, H3-3A, HACD3, HAPLN1, HAS2, HAUS2, HAUS3,
HBS1L, HCN1, HDAC4, HDAC8, HDAC9, HDHD2, HDLBP, HDX, HELZ, HEPHL1, HERPUD2, HEXIM1, HIF1A, HIF1AN, HIPK3, HLA-DQA1, HLA-DQA2, HLA-DRB4, HLA-DRB5, HLF, HMCN1, HMG20A, HMGB3, HNRNPH2, HOOK1,
HOOK3, HOXB3, HOXC8, HP1BP3, HPSE2, HR, HS2ST1, HS6ST3, HSD3B7, HSP90AA1, HSP90B2P, HSPA12A, HTATIP2, HTATSF1, HTRA2, HYCC2, HYOU1, HYPK, ICA1L, ICMT, IDH3A, IFIT5, IFT38, IFT57, IFT70B,
IFT74, IGDCC3, IGF1R, IGF2BP3, IKBKB, IKZF1, IKZF2, IL13RA1, IL17D, IL17RA, IL1A, IL23R, IL2RB, IL33R, IL36RN, IL6R, IL6ST, IL7, ILDR2, IMPACT, INA, INMT, INO80D, INSM1, INSR,
INTS2, IPO5, IPO7, IPO8, IPO9, IQCE, IQCJ, IQSEC1, IRAK2, IRF4, IRS2, IRX3, ITGA1, ITGA2, ITGA9, ITGAV, ITGB8, ITPRIPL2, JAKMIP2, JCAD, JMY, KANSL1L, KANSL2, KAT6B, KATNAL1,
KBTBD8, KCNJ13, KCNJ15, KCNJ2, KCNK10, KCNK2, KCNN3, KCNQ3, KCNQ5, KDM1B, KGD4, KIAA0408, KIAA0513, KIAA1217, KIAA1549, KIAA1755, KIF11, KIF14, KIF16B, KIF3A, KIF3B, KITLG, KLB, KLF11, KLF12,
KLF6, KLF8, KLHDC1, KLHDC10, KLHL15, KLHL23, KLHL24, KLHL4, KLHL42, KLHL5, KLHL6, KLHL8, KLLN, KLRG1, KMO, KMT2D, KMT5A, KPNA3, KRAS, KRR1, KRTAP1-5, KRTAP19-6, KRTAP24-1, L2HGDH, L3MBTL2,
L3MBTL4, LAMA4, LAMC2, LANCL1, LARP4, LARP6, LARS1, LCMT2, LDAH, LDHAL6A, LDHAL6B, LEFTY2, LEKR1, LEPR, LEPROT, LGR4, LHFPL2, LHFPL3, LHFPL5, LIFR, LIMCH1, LIMD1, LIN54, LINC02693, LINC02909,
LINC03042, LINC03122, LINC03124, LIPG, LMAN1, LMBR1, LMLN, LNX2, LONP2, LOX, LPP, LRATD1, LRIF1, LRP11, LRP6, LRRC58, LRRK2, LRRTM3, LSAMP, LUC7L2, LUZP1, LY75-CD302, LYN, LYPD6, LYRM7,
LYST, LYVE1, LYZ, MAGEB16, MAGT1, MAK16, MALT1, MAMDC2, MANEA, MAOA, MAOB, MAP10, MAP3K1, MAP3K2, MAP3K21, MAP4, MAPK1, MAPK1IP1L, MARCHF1, MARCHF3, MATR3, MAVS, MBD1, MBD2, MBD5,
MBL2, MBNL1, MBNL3, MBP, MCC, MCMBP, MCMDC2, MCPH1, MCTP1, MCTP2, MCUR1, MDFIC, MDH1B, MDM4, MED10, MED12L, MED19, MED8, MEF2C, MEGF9, METAP2, METTL23, MFN1, MFSD1, MFSD8,
MGAM, MGST3, MIB1, MICU3, MID1, MIDN, MIER3, MIP, MIS12, MKLN1, MLEC, MLH3, MLPH, MME, MMGT1, MMP20, MMUT, MOB1B, MOB4, MON2, MOSMO, MPRIP, MPV17L, MPZL1, MR1,
MRAP2, MRE11, MRO, MRPL17, MRPL35, MRPL50, MRPS33, MRTFB, MSL1, MSL2, MTCL3, MTDH, MTF2, MTMR3, MTMR8, MTRNR2L4, MTSS1, MTX3, MYB, MYBL1, MYCN, MYLK, MYLK3, MYLK4, MYNN,
MYO10, MYO5A, MYO6, MZT1, N4BP2L1, NAA20, NAA25, NAA38, NAA50, NAALADL2, NAIP, NAP1L1, NAV1, NBPF4, NCAM2, NCBP2, NCEH1, NCOA4, NDFIP1, NDNF, NDST3, NDUFC2, NEB, NEBL, NECTIN4,
NFATC2IP, NFX1, NHS, NIPAL3, NIT1, NKD1, NKX3-1, NLRC3, NOC3L, NOL12, NPHS2, NPL, NR1D2, NR2C2, NR3C1, NRARP, NRAS, NRG4, NRIP3, NSL1, NSUN4, NSUN7, NUAK2, NUDT12, NUDT4,
NUGGC, NUP62, NUS1, NUTM2D, NXPE3, OCLN, OCM, OCM2, ODF2L, OPA1, OPA3, OPCML, OR13A1, OR51E2, ORC4, OSBPL1A, OSBPL6, OSMR, OSTM1, OTC, OTUB2, OTUD3, OTUD4, OXNAD1, P2RX6,
PABIR3, PABPC4L, PABPC5, PACRGL, PAH, PAIP1, PAN3, PANK1, PAPOLG, PAPPA, PARP8, PARP9, PATE2, PAX6, PAX9, PBLD, PCBD2, PCDH11X, PCDH11Y, PCDH7, PCDH9, PCDHA1, PCDHA10, PCDHA11, PCDHA12,
PCDHA13, PCDHA2, PCDHA3, PCDHA4, PCDHA5, PCDHA6, PCDHA7, PCDHA8, PCDHA9, PCDHAC1, PCDHAC2, PCDHB12, PCGF3, PCLO, PCNP, PCSK2, PDAP1, PDCD11, PDCD4, PDE10A, PDE11A, PDE6A, PDGFA, PDGFD, PDK3,
PDLIM3, PDS5B, PDX1, PEX19, PFKFB2, PFKFB3, PFKP, PGAP1, PGAP2, PGM2L1, PGM3, PGR, PHC3, PHF20, PHF8, PHIP, PHKG2, PHLDA1, PHYHIPL, PI15, PIERCE2, PIGX, PIK3C2A, PIK3C2B, PITPNB,
PKP1, PLA2R1, PLAAT5, PLAG1, PLB1, PLCL1, PLD5, PLEKHA1, PLEKHA3, PLEKHB1, PLEKHF2, PLEKHG1, PLEKHM3, PLN, PLXDC1, PMP2, PMPCB, PNMA8B, PNPLA8, PNPT1, POC1B, POFUT1, POGLUT3, POLD3, POLR2K,
POLR2M, POLR3A, POLR3D, POLR3G, POT1, POU2F1, POU4F1, PPARGC1B, PPBP, PPFIA1, PPHLN1, PPIL1, PPM1B, PPM1E, PPM1H, PPP1CB, PPP1R12A, PPP1R12B, PPP1R1A, PPP1R3A, PPP1R3B, PPP1R9A, PPP2R5C, PPP3R2, PPP6C,
PRDM1, PRELID2, PRKAA1, PRKAB2, PRKCB, PRKCE, PRKG1, PRLR, PRMT6, PROS1, PRR11, PRR14L, PRRG1, PRRX1, PRSS12, PSMB2, PSMD10, PSMD5, PTAR1, PTCHD1, PTEN, PTER, PTGR3, PTP4A1, PTPMT1,
PTPN14, PTPN20, PTPN3, PTPRB, PTPRC, PTPRD, PTPRJ, PTPRZ1, PURA, PURG, PWWP2A, PXYLP1, QKI, QRSL1, QSER1, R3HDM2, RAB23, RAB2A, RAB2B, RAB31, RAB39B, RAB3B, RAB3GAP2, RAB3IP, RABGAP1,
RABL6, RAI2, RANBP3L, RANBP9, RAP2B, RAP2C, RAPGEF5, RAPH1, RASA4, RASAL2, RASGRF1, RASGRP1, RASSF2, RASSF6, RASSF8, RBAK, RBBP8, RBBP9, RBFOX1, RBM11, RBM15B, RBM33, RBM8A, RBMS2, RBMS3,
RBMXL1, RBX1, RC3H1, RCBTB2, RCN3, RECQL, REDIC1, REEP1, RELN, REPS2, RER1, REST, REXO1L1P, RGS7BP, RHOA, RHOF, RHOQ, RIC3, RIC8B, RICTOR, RIMOC1, RIOK2, RIOX2, RIPK4, RLIM,
RNASEH2B, RNASEL, RNF103, RNF138, RNF141, RNF157, RNF170, RNF2, RNF40, RNMT, RO60, ROBO2, RORB, RPAP1, RPGRIP1L, RPL36A-HNRNPH2, RPRD1B, RPS6KA2, RPS6KA3, RPS6KA5, RRAGD, RRM2, RSU1, RTKN2, RTN4RL1,
RUFY2, RUFY3, RUNX1T1, RUNX2, RUSC2, RXFP2, S100PBP, S1PR3, SAMD3, SAMD8, SAP18, SAP30L, SART3, SATB2, SC5D, SCAI, SCAMP1, SCAMP5, SCARA5, SCCPDH, SCD, SCD5, SCFD2, SCN2B, SCN3A,
SCN9A, SCRT1, SCRT2, SDK1, SDR42E1, SEC14L2, SEC61A2, SEC62, SEC63, SECISBP2L, SEL1L, SEMA3C, SEMA3E, SEMA6A, SENP1, SENP6, SERAC1, SERBP1, SERF2, SERPINA10, SERPINB13, SERPINB3, SERPINB4, SERPINE1, SERTAD4,
SESTD1, SETD9, SFMBT2, SFXN3, SGCB, SGCD, SGMS1, SGMS2, SGPP1, SH2B3, SH2D1A, SH2D1B, SH2D5, SH3BGRL2, SH3BP2, SH3BP5L, SH3PXD2B, SH3TC2, SHC3, SHISA3, SHISAL1, SHLD2, SIDT2, SIKE1, SIM1,
SIN3A, SIRT1, SIRT2, SIRT5, SIX1, SKAP2, SLAIN2, SLC11A2, SLC12A1, SLC16A10, SLC16A14, SLC16A7, SLC17A6, SLC17A8, SLC1A2, SLC1A3, SLC24A2, SLC25A2, SLC25A24, SLC25A32, SLC26A10P, SLC26A4, SLC2A1, SLC2A13, SLC2A3,
SLC30A6, SLC30A7, SLC31A1, SLC34A2, SLC35A4, SLC35B4, SLC36A1, SLC36A2, SLC36A3, SLC37A3, SLC38A1, SLC39A1, SLC39A8, SLC44A1, SLC49A4, SLC4A4, SLC4A8, SLC60A1, SLC7A11, SLC7A14, SLC7A2, SLC9A6, SLCO1A2, SLITRK6, SLU7,
SMAD2, SMAD3, SMAD4, SMAD9, SMCO1, SMG1, SMIM8, SMUG1, SMURF2, SNAP91, SNCA, SNTB2, SNTN, SNX1, SNX10, SNX18, SNX19, SNX24, SNX30, SNX31, SOCS4, SORCS1, SOS1, SOX11, SOX18,
SOX7, SP100, SPAG8, SPARC, SPART, SPATA13, SPATA6, SPCS2, SPEF2, SPHKAP, SPIN3, SPINK6, SPOCK1, SPOPL, SPPL3, SPRED1, SPRED2, SPTB, SPTLC2, SPTSSA, SRD5A1, SREK1IP1, SRGAP1, SRGAP3, SRGN,
SRP54, SRP9, SRRM4, SRSF12, SRSF6, SRSF7, SSR1, SSX2IP, ST6GAL1, ST7L, ST8SIA1, ST8SIA3, ST8SIA4, STAMBP, STARD13, STEEP1, STK38L, STMN2, STN1, STRIP2, STS, STX2, STX7, STXBP4, STYK1,
SUDS3, SULT1C2, SULT2A1, SUMO1, SUN1, SUPT7L, SUSD2, SUSD5, SUSD6, SUV39H2, SV2B, SYNJ1, SYNJ2, SYNJ2BP, SYNPO2L, SYPL1, SYS1, SYT10, SYT14, SYT16, SYT4, SYT9, SYTL3, TAC1, TAF4,
TAF5L, TAFA3, TANC2, TAOK1, TARDBP, TAS2R13, TAS2R20, TBC1D12, TBC1D22A, TBC1D30, TBC1D5, TBC1D8B, TBCEL, TCF12, TDG, TDRD6, TEC, TENM1, TENT4B, TET2, TEX15, TF, TFE3, TFEC, TFR2,
TGFB2, TGFBR1, THAP10, THAP9, THBS1, THOC3, THRB, THSD4, THSD7A, TIMP3, TIPRL, TKTL2, TLCD4, TLR4, TLX2, TM2D2, TM4SF20, TMA16, TMBIM6, TMC7, TMCC1, TMED5, TMED7, TMEM106B, TMEM106C,
TMEM117, TMEM121B, TMEM132B, TMEM14B, TMEM14C, TMEM170B, TMEM184C, TMEM185B, TMEM212, TMEM220, TMEM229B, TMEM232, TMEM242, TMEM255A, TMEM26, TMEM263, TMEM268, TMEM33, TMEM38B, TMEM43, TMEM64, TMEM65, TMEM87A, TMEM87B, TMF1,
TMLHE, TMOD3, TMPO, TMPRSS11D, TMTC2, TMX3, TNKS, TNNI3K, TNRC6C, TOR1AIP2, TOX3, TP53, TP53I11, TP63, TPBG, TPH1, TRAF3, TRAF6, TRAK2, TRAM1, TRAM2, TRAPPC13, TRAPPC8, TRAT1, TRDN,
TREM1, TRHDE, TRIB1, TRIM17, TRIM2, TRIM33, TRIM34, TRIM40, TRIM45, TRIM59, TRIM6, TRIM6-TRIM34, TRIM67, TRIM9, TRIQK, TRMT10A, TRMT13, TRMT1L, TRMT2B, TRMT5, TRPA1, TRPC5, TRPM3, TRPM7, TSC1,
TSHZ2, TSPAN12, TSPAN6, TSPY1, TSPY2, TSPY3, TSPY4, TTBK2, TTC14, TTC19, TTI1, TTLL11, TTN, TTPAL, TUBGCP4, TULP4, TVP23A, TWF1, TXLNA, TXNDC15, TXNDC17, TYW5, UBA6, UBE2G2, UBE2H,
UBE3D, UBE4A, UBL3, UBN2, UBQLN2, UBR4, UBXN7, UCK2, UEVLD, UFD1, UGT2A1, UGT2A2, ULBP2, UMPS, UNC13C, UNC80, UQCC1, UQCC2, URB2, USH2A, USP12, USP16, USP28, USP32, USP37,
USP38, USP46, USP6, USP9Y, UTP14C, UTP15, UTP3, VAMP7, VANGL1, VGLL3, VILL, VIRMA, VNN1, VPS37A, VPS4B, VPS50, VPS53, VWA8, WAC, WASHC4, WASL, WDFY1, WDFY3, WDR26, WDR35,
WDR36, WDR48, WDR5B, WDR7, WDR82, WFDC5, WIF1, WIPF1, WIPF3, WNK3, XAF1, XG, XPR1, XRCC5, XRN1, YAF2, YBX1, YEATS2, YWHAQ, ZBED11, ZBED8, ZBTB1, ZBTB26, ZBTB34, ZC2HC1A,
ZC3H6, ZC3H7A, ZC3HAV1, ZCCHC12, ZCRB1, ZDHHC15, ZDHHC2, ZDHHC20, ZDHHC21, ZEB2, ZFAND1, ZFHX3, ZFP14, ZIC1, ZIC3, ZIK1, ZMAT3, ZMYM1, ZMYND11, ZNF10, ZNF106, ZNF12, ZNF148, ZNF197, ZNF208,
ZNF214, ZNF22-AS1, ZNF225, ZNF233, ZNF235, ZNF24, ZNF254, ZNF260, ZNF264, ZNF318, ZNF324B, ZNF44, ZNF441, ZNF442, ZNF473, ZNF480, ZNF507, ZNF548, ZNF561, ZNF562, ZNF566, ZNF567, ZNF576, ZNF594, ZNF605,
ZNF606, ZNF611, ZNF621, ZNF625, ZNF644, ZNF655, ZNF664, ZNF681, ZNF695, ZNF704, ZNF706, ZNF737, ZNF768, ZNF77, ZNF776, ZNF81, ZNF91, ZNHIT6, ZNRF3, ZPBP2, ZRANB3, ZSCAN30, ZUP1, ZXDC, ZYG11B
